Bartter Syndrome
Homo sapiens, Enrichr library GeDiPNet 2023

Set type: genes associated with a disease
Resource: http://gedipnet.bicnirrh.res.in/

Genes (10):
- BSND (barttin CLCNK type accessory subunit beta)
- CLCNKA (chloride voltage-gated channel Ka)
- CLCNKB (chloride voltage-gated channel Kb)
- CYP17A1 (cytochrome P450 family 17 subfamily A member 1)
- KCNJ1 (potassium inwardly rectifying channel subfamily J member 1)
- MAGED2 (MAGE family member D2)
- REN (renin)
- SCNN1B (sodium channel epithelial 1 subunit beta)
- SLC12A1 (solute carrier family 12 member 1)
- SLC12A3 (solute carrier family 12 member 3)
